Organism: Mus musculus
Source: Gene Ontology annotations
Aspect: cellular component
Evidence codes: EXP inferred from experiment; IBA biological aspect of ancestor; IDA direct assay; IEA electronic annotation; ISO sequence orthology; ISS sequence or structural similarity; TAS traceable author statement

Genes annotated directly (48):
- Aifm1 (apoptosis-inducing factor, mitochondrion-associated 1): located in, TAS PMID:10913597; EXP PMID:9989411; ISS; IEA; 1 more
- Akt1 (Akt serine/threonine kinase 1): is active in, IDA PMID:30504268 | located in, IEA
- Alpl (alkaline phosphatase, liver/bone/kidney): is active in, IDA PMID:33981039 | located in, IEA
- Arl2bp (ADP-ribosylation factor-like 2 binding protein): is active in, IBA | located in, IEA; ISO
- Bloc1s1 (biogenesis of lysosomal organelles complex-1, subunit 1): located in, IDA PMID:22309213; IEA; ISO
- Ccs (copper chaperone for superoxide dismutase): is active in, IEA; ISO | located in, TAS
- Cdc25c (cell division cycle 25C): located in, IDA PMID:25002142
- Chchd4 (coiled-coil-helix-coiled-coil-helix domain containing 4): is active in, IBA; ISO | located in, ISS; IEA; ISO
- Cmc1 (C-X9-C motif containing 1): is active in, IEA; ISO
- Cmc4 (C-X9-C motif containing 4): is active in, IBA
- Coa5 (cytochrome C oxidase assembly factor 5): located in, ISS; IEA
- Coa7 (cytochrome c oxidase assembly factor 7): is active in, IBA; ISO | located in, ISS; IEA; ISO
- Cox17 (cytochrome c oxidase assembly protein 17, copper chaperone): is active in, IBA | located in, EXP PMID:37813994; IEA; ISO
- Cox19 (cytochrome c oxidase assembly protein 19): is active in, IBA | located in, ISS; IEA; ISO
- Cpox (coproporphyrinogen oxidase): is active in, IDA PMID:8407975 | located in, IEA; ISO
- Cpt1b (carnitine palmitoyltransferase 1b, muscle): is active in, IDA PMID:34610308
- Cycs (cytochrome c, somatic): is active in, IBA | located in, IEA; ISO
- Diablo (diablo, IAP-binding mitochondrial protein): located in, TAS PMID:18309324; ISO PMID:17376863
- Dusp18 (dual specificity phosphatase 18): located in, ISS PMID:18385140
- Dusp21 (dual specificity phosphatase 21): located in, ISS PMID:18385140
- Fkbp10 (FK506 binding protein 10): located in, IDA PMID:25002142
- Gatm (glycine amidinotransferase (L-arginine:glycine amidinotransferase)): is active in, IBA | located in, ISO; IEA
- Gfer (growth factor, augmenter of liver regeneration): located in, ISS; IEA
- Ggnbp1 (gametogenetin binding protein 1): located in, IDA PMID:19208545; IEA
- Htra2 (HtrA serine peptidase 2): located in, IEA; ISO PMID:15044455
- Immt (inner membrane protein, mitochondrial): located in, IDA PMID:28376086
- Micu1 (mitochondrial calcium uptake 1): located in, IDA PMID:30504268; ISS; IEA; ISO
- Micu2 (mitochondrial calcium uptake 2): located in, EXP PMID:23409044; ISS; IEA; ISO
- Nbr1 (NBR1, autophagy cargo receptor): located in, IDA PMID:25002142
- Ndufb7 (NADH:ubiquinone oxidoreductase subunit B7): located in, EXP PMID:38575788; IEA; ISO
- Ndufs5 (NADH:ubiquinone oxidoreductase core subunit S5): located in, EXP PMID:38575788; IEA
- Nln (neurolysin (metallopeptidase M3 family)): is active in, ISO | located in, ISS; IEA; ISO
- Oma1 (OMA1 zinc metallopeptidase): is active in, IEA; ISO
- Opa1 (OPA1, mitochondrial dynamin like GTPase): is active in, IBA; ISO | located in, IDA PMID:11847212; EXP PMID:20038678; EXP PMID:22433842; IEA; 1 more
- Pank2 (pantothenate kinase 2): is active in, IDA PMID:22983956 | located in, IEA; ISO
- Park7 (Parkinson disease (autosomal recessive, early onset) 7): located in, IDA (part of brain) PMID:15944198
- Pink1 (PTEN induced putative kinase 1): located in, ISO; IEA
- Pnpt1 (polyribonucleotide nucleotidyltransferase 1): located in, IDA (part of liver) PMID:16966381; IEA; ISO
- Ppox (protoporphyrinogen oxidase): is active in, IDA PMID:2451512; IDA PMID:2522396; ISO PMID:3996415
- Prelid1 (PRELI domain containing 1): is active in, IBA | located in, IEA; ISS; ISO
- Prelid3b (PRELI domain containing 3B): is active in, IBA; IEA; ISO | located in, IEA
- Sod1 (superoxide dismutase 1, soluble): is active in, IEA; ISO | located in, TAS
- Stard7 (StAR related lipid transfer domain containing 7): is active in, ISO | located in, IDA PMID:32071354; ISS; IEA; ISO
- Stmp1 (short transmembrane mitochondrial protein 1): located in, IDA PMID:31836654; IEA
- Timm23 (translocase of inner mitochondrial membrane 23): located in, ISO PMID:15044455
- Trap1 (TNF receptor-associated protein 1): located in, ISS; ISO
- Triap1 (TP53 regulated inhibitor of apoptosis 1): is active in, IBA | located in, ISS; IEA; ISO
- Uqcc2 (ubiquinol-cytochrome c reductase complex assembly factor 2): located in, IDA PMID:22363741; IEA

Genes annotated directly: located in, ISO (9):
Chchd10, Hsd3b1, Hsd3b2, Hsd3b3, Hsd3b4, Hsd3b5, Hsd3b6, Hsd3b9, Tafazzin

Genes annotated directly: located in, ISS; IEA; ISO (16):
Agk, Chchd2, Clpb, Coa6, Fbxl4, Myoc, Ndufa8, Ndufs1, Nme4, Rexo2, Rnaset2a, Rnaset2b, Sirt5, Stoml2, Suox, Them4

Genes annotated directly: located in, IEA; ISO (10):
Cep89, Timm8a1, Timm29, Timm9, Arl2, Timm10, Ciapin1, Timm10b, Hax1, Timcc

Genes annotated directly: is active in, IBA | located in, IEA (5):
- Chchd5 (coiled-coil-helix-coiled-coil-helix domain containing 5)
- Coa4 (cytochrome c oxidase assembly factor 4)
- Cyct (cytochrome c, testis)
- Prelid2 (PRELI domain containing 2)
- Prelid3a (PRELI domain containing 3A)

Genes annotated directly: located in, IEA (7):
Ak2 AU015836 Chchd7 Fgr Golph3 Micu3 Mix23

Further genes annotated to more specific terms (1):
- Timm13 (translocase of inner mitochondrial membrane 13)

GO term: mitochondrial intermembrane space
The region between the inner and outer lipid bilayers of the mitochondrial envelope.
Identifier: GO:0005758
Synonyms: mitochondrial envelope lumen
Parent terms: is a organelle envelope lumen; part of mitochondrial envelope
Child terms with annotated genes: mitochondrial intermembrane space chaperone complex (5)
